Gene set: Muscle Weakness
Species: Homo sapiens
Database: Harmonizome dataset CTD Gene-Disease Associations
Description: Reduced strength of muscles. (Human Phenotype Ontology, HP_0001324)
Link: http://ctdbase.org/detail.go?type=disease&acc=MESH:D018908
Set type: disease
Association: gene-disease associations by manual literature curation
Measurement: association by literature curation

Genes (1075):
AMPD1, TTN, MYOT, PMP22, GYG1, CSF2, CSF3, ABCB1, TNF, CASP3, IL6, CYP3A4, BCL2, CAT, JUN, BAX, FAS, FOS, CCL2, IL1B, IFNG, TP53, CXCL8, SOD2, CASP9,
CYP1A1, GSTP1, CDKN1A, MAPK3, VEGFA, MAPK1, NR1I2, CASP8, RELA, HMOX1, AKT1, EGR1, NOS2, ICAM1, NR3C1, PTGS2, SERPINE1, ABCC3, TGFB1, POMC, VCAM1, GSK3B, ABCB11, CYP3A5, CYP2C9,
ABCC1, IL4, CYP1A2, BCL2L1, ABCC2, SLC22A2, KCNH2, ABCA1, ABCG2, GADD45A, IL1A, CYP2C8, MYC, ABCC4, ALB, MPO, CTNNB1, APP, PARP1, TNFSF10, SOD1, EDN1, MAPK8, FASLG, CCND1,
DDIT3, ATF3, ALDH1A1, EGFR, BDNF, THBS1, IL2, POR, APOB, IL10, PLAT, IGF1, CTSL, NR1I3, AGT, MCL1, CXCL10, NPPB, CYP2C19, CXCL1, PRL, GSTM1, CYCS, TIMP1, GFAP,
CYP2D6, F2, ABCB4, REN, STAT3, MMP9, S100A9, HSPD1, DUSP1, GSR, PPARG, NFKBIA, NEFH, CYP1B1, CYP2E1, PPARA, NFKB1, APOE, ASNS, PCNA, CFLAR, CLU, TAT, FGF2, XIAP,
FDFT1, ODC1, NQO1, STAR, GPX1, TNFRSF1A, CCL5, COL1A1, SRGN, BTG2, MAPT, NFE2L2, BNIP3, HSPA8, GAPDH, CYP2B6, IL5, NOS3, RAC1, GCLC, MMP2, HIF1A, TNFRSF10B, NPPA, VIM,
CP, CDKN1B, CCND3, UGT1A1, SLC2A3, SLC22A7, TAGLN, NPY, MDM2, CCNB1, INHBE, HSPA1A, EGR2, NUPR1, SGK1, LHB, NR3C2, CES2, TRIB3, ACO2, ID2, ECI1, CDK5, C3, PLA2G4A,
SLC22A5, CD44, S100A8, ACHE, BIRC5, CASP7, HSD11B2, BBC3, FGB, CDK2, CYBA, KLF4, FN1, MAPK14, NRP1, RRM2, ANGPTL4, SLC22A1, HERPUD1, CDK4, TH, FASN, RB1, LPL, WIPI1,
SLC12A3, EIF4EBP1, BMP4, CHRNB2, BSCL2, MMP13, CRP, G6PC1, E2F1, GSTO1, ECH1, CTSB, IGFBP1, NFE2L1, NFATC3, CCL3, RELN, TNNI3, CCN2, HSD17B4, JAK1, APOA1, HMGCR, SCARB1, CD14,
ATP2A2, G6PD, ATF5, PPIB, DHCR24, CTSD, XDH, ADRB1, SLCO1B1, SERINC3, CEBPB, GSN, IL2RA, FABP1, ALDOA, CREB1, CRH, FGA, KRT8, UGT2B17, PDLIM7, IGFBP3, TAC1, CDH1, PPP1R15A,
EDNRB, GPX3, FMO1, HSPA1B, LDLR, BAK1, HMGCS2, ACTA2, IKBKB, DEPP1, NGF, INA, XBP1, SLC2A1, FOSL2, PLG, CCNA2, CALB1, ERBB2, LOX, MGMT, CREBBP, ATF4, PPARD, IL18,
TOP2A, PON1, UGT1A6, ATM, CD151, GAMT, TLR4, CALR, GJA1, IGF1R, TIMP2, MYH7, MAOB, CA2, STMN1, ADCY7, GBP1, ACACB, EPO, RHOA, EPHX2, BUB3, SLCO2B1, INS, TFAP2A,
FADS2, S100A4, SCD, CDK1, H6PD, COL6A2, PDE4B, ETS2, BCL2L11, AKR7A3, TYMS, FOXO1, CKM, ITGAM, PPP3CA, APOC3, HSPB1, NOX4, INHA, SUCLG1, CYP4A11, BIRC3, TYMP, KLF2, LEP,
TRIM2, ARL6IP5, DBI, CHEK2, NBN, HSPE1, RGS4, SPP1, DRD1, ME1, BID, MAOA, VDR, PTGS1, GSTT1, TUBB, SDC4, TUBB3, SELE, STIP1, ANXA4, GNAS, MAP2, OAT, F3,
MUCL1, FADS1, GCLM, DRD2, JUNB, C1S, H2AX, SULT1A1, GADD45G, KLF6, IL12B, ABCG1, SLC20A1, EZR, DKK1, TRIM63, TF, HSPA5, PKLR, GRN, GJB1, MMP3, UBE2I, HTR3A, HSD11B1,
CAMK2A, BAG3, SLC22A3, RGS2, LDHA, COL1A2, AIFM1, HSP90AA1, CASP6, DCN, GEM, PSAP, ACADVL, ACADL, CSNK2A1, DPP4, ALDH2, IL23A, CA3, OSBPL10, MEP1B, DNAJA1, AXL, SLC22A4, TPI1,
ANXA2, AR, ALAS2, CYBB, UNG, CDC25B, ATP1A1, S100A11, COL6A3, CCNG1, DIABLO, GSTA1, AIF1L, SLC6A18, KCNK1, MAP2K2, BIRC2, ATP5F1D, CYP24A1, S100A6, PFKP, PF4, HDAC1, ADRB2, BTG1,
NCOA1, CREM, GAD1, SNRNP25, PYGL, CYP3A7, SRXN1, FNBP1, EGR3, ACOX1, CYP17A1, NAT1, NDRG2, EFNB3, BIN1, AK3, SFXN1, ST13, GZMA, DNAJB9, NR1H3, CALCA, EGF, TGFB2, GABRG2,
HPGD, SLC27A2, GSTA2, ACADM, EIF2AK3, HSP90B1, CMBL, POU2F1, LBP, EEF2, MKI67, ISG15, PLA1A, EPRS1, OTC, ACIN1, TXNRD1, CDKN2A, ACP5, TAFA5, PCK1, CD74, CXCR4, AQP1, SLC16A1,
CD36, CTSS, VWF, UBC, TKT, HMMR, PROC, PCDH7, RBPMS, FOSB, PDIA3, FKBP5, CYP11A1, IL12A, PTEN, GDF15, CPT2, BAD, PDPK1, LCN2, ABCC6, PDIA4, HMGCS1, GSTM3, DCXR,
ISYNA1, ASS1, STAT1, ACTB, PDK4, PRDX2, RAD50, IRF1, SLC1A1, CPT1A, PHYH, EPOR, NR0B2, PLA2G2A, UCP1, PRNP, CHRM5, RRM2B, CAMK4, THNSL2, TYK2, BCHE, PCCB, SATB1, CAPN2,
HRAS, IGFBP4, ACAA2, AK1, UCP2, FMO2, SREBF1, SLC17A6, BACH1, RPS19, TUBA4A, SQSTM1, PTK2B, BTG3, APOC1, KIF3A, TMED9, TRIM28, GATA3, CYP7A1, SESN2, SAT1, MT1G, TNFAIP3, GABRA1,
HADH, CHRNA4, SERPINA3, CD86, NINJ1, SRM, TMEM97, PENK, PKM, PRKCB, SCNN1A, ITGB5, CDKN2C, SLC5A5, MCAM, AHR, SERPING1, GPR176, PTGES, TUBG1, PPP1R2, ADM, ID3, PLTP, CXCL2,
BDKRB1, NR4A1, SFTPB, ABCA5, FAM107A, ACACA, RAF1, GADD45B, FXR2, BMAL1, HTRA1, KDR, CXCL5, TNC, TSPO, SERPINA1, CCL4, GHR, IGFBP2, NEFL, COX6A1, SLC6A12, NR2F2, PAK2, SLC1A4,
MAPK9, IRS1, EHHADH, HNRNPA2B1, ANXA1, CCNB2, CKB, MGST1, ATP7A, ECHS1, BHLHE40, G0S2, HBB, TEX261, KCND2, MAP3K8, SPTAN1, INSIG1, IL1RN, FSHB, ADIPOR2, DGAT1, CYB5R3, MAP2K1, EPHX1,
CITED2, REL, UBE2C, MSMO1, NDRG1, GRINA, DMAC2L, PDCD5, DPYSL3, PSIP1, HADHA, VCAN, LMNA, WNT4, RASSF1, GRIN2A, ABHD2, MMUT, HPCAL1, CRYAB, SNCA, LIAS, ARHGAP45, ESR1, CCL11,
MAP1LC3B, TGIF1, CDKN1C, RAD23A, HSDL2, TAP1, MTHFD2, NES, CD40LG, CAPN1, DNAJB1, CYB5A, TRPM6, HLA-DRA, PER1, LCAT, ITGB2, F2R, HMGB1, ASL, EIF3A, CA12, FSCN1, COL7A1, FLT1,
CCNE2, PRC1, SP1, LEPR, CHEK1, ACSS2, ABHD4, HSPB6, SELL, COL18A1, PON2, CHFR, GSK3A, GPT, MAP3K7, UQCRC1, CDK7, TFRC, CAV1, SLC1A3, VIPAS39, CSNK2A2, PABPC1, MT-CO2, SLC25A1,
EPCAM, GPAM, EFNA1, GAST, CCR5, SLC3A2, DDIT4, FBXO32, LIPC, IGFBP5, HIGD1A, CAD, ARPC4, SPARC, SBSPON, DCAF8, S100A10, NME1, GLDC, YWHAQ, RRAS2, SLCO1B3, KLK1, EDNRA, FOSL1,
CD83, BNIP3L, MAP3K1, ENDOG, SPON1, DPYSL2, PGRMC1, PSMA5, ESD, PALLD, KLF5, PIK3R1, LGALS3, STC2, RPS6, QPRT, HBEGF, MME, AKT2, PDIA6, COX5A, PSMD12, KMT2A, PTPRD, SORL1,
HSPA9, PRKCD, PLCG1, ABCC5, PLLP, PRKCSH, TGFBR2, NDUFS2, CD2AP, CASP1, RAMP1, IRF9, GOT2, ATP6V1A, CDC25A, SERPINC1, TRMT44, MRO, TNFSF11, CD40, PPP1R1B, BCL2L2, ZFP36L2, CSRP3, IVNS1ABP,
RAB31, CDC25C, PPP2R5C, ECI2, UBE2J1, MYCBP, NR1D1, COL4A1, TIMP3, CFI, CALD1, HTR1A, SIGMAR1, NOS1, ATP5ME, TRIM22, MED13L, DLST, GPX2, RFTN1, MSH3, SLC7A2, SERPINH1, CEBPA, CCNE1,
MT1A, TSNAX, CYP4A22, MARCKS, S100B, KRT18, APEX1, MTUS1, CSNK1A1, ACKR3, TRAF2, MT2A, PDK1, RGS17, PDYN, CX3CL1, PTP4A1, LTF, PTPRZ1, PBX2, SLC44A1, LZTFL1, RXRA, ANXA5, LAMP2,
TOB1, AKR1D1, ACSL5, DNAJB4, SIRT1, DUSP6, COMT, MTOR, ATP5F1B, PCSK9, GTF2H5, CCAR1, BCL6B, MFN2, TGM2, LMCD1, WDR26, TLR2, PIM1, ERCC4, MT1E, HADHB, HPRT1, ETHE1, SSX2IP,
ABCB6, TMED5, NDUFS5, GSTM2, IER3, SERPINB2, NCOA3, BAG1, HHEX, CSK, DNMT1, CCN1, CDKN3, CYP26A1, PSMB9, SMOX, ABCD3, MTTP, ARHGAP5, PRELID3B, CYP27A1, HSF1, TNFSF9, C1QA, CYP11B2,
PITX2, BAIAP2L1, CD81, NME7, DPP3, GSTZ1, STAT6, TFPI2, DUSP10, MVP, SLC25A4, TSHB, ENPP2, SUN2, GATA5, MMP1, GLB1L, BRCA1, ADCK2, ITGA2, SYNCRIP, NAALAD2, VIP, TSTD1, GDPD3,
LIF, CPN1, BECN1, MAP3K12, MGAT2, HMGB2, CDC14B, TJP3, NDUFA3, HEXA, WNK1, SLC1A2, ELOVL6, SELENOM, ORM1, TSC22D3, NEDD4L, MAP2K3, HOMER1, NUCLEOLIN, TFPI, S1PR1, ALPL, ATF2, HSPA4,
SARS1, ATP6AP2, GABRB3, PPP1R12A, THY1, GLUD1, AK4, MGP, IFT81, DHRS7B, CNR1, EFCAB7, ZHX3, XRCC5, LSS, BCAT1, SREBF2, BRD2, GABRD, HMGN3, ZNF702P, HIBADH, ST3GAL6, SLC10A1, ENO3,
PGAM1, FDPS, DPYD, ENO1, SLC47A1, FLOT1, NUDT4, ARHGEF3, YARS1, CCND2, YWHAE, CHRNA3, AURKA, SLC40A1, EIF2S1, RBM34, PLCXD1, SIRT4, PYROXD2, SYT13, ZFP36, HSP90AB1, A2M, GPX4, FHL1,
IDH2, FGF21, LEF1, TTK, DECR1, UFD1, REEP6, IMPA1, H1-10, PSMA6, BST2, HGF, INSR, CBR1, CIRBP, SDC2, ACAT1, MYH6, MBP, RHOB, GRIN2B, INHBA, KCNA5, UBA52, GRPR,
SLC25A3, CLCN4, SUCLG2, AQP4, CUEDC2, SART3, SLC1A5, PRLR, ALAS1, CASP4, RORA, POU5F1, MEF2C, LRFN5, GABRA4, C1QBP, TFAP2C, PRKAB1, PKP2, PPM1B, PPM1A, ELOVL3, ETFDH, CLIP1, AQP3,
CASP12, NR4A2, ITGA5, ACTA1, ADIPOQ, ELMOD3, KLHL28, CUBN, IL15RA, HPS1, RPAIN, CYP19A1, MAP4, ATP5F1E, RHOQ, ARHGEF7, RSRP1, SLC22A6, BMP2, NFKBIZ, SLC29A1, GLS, FABP4, NAT2, SULT2A1,
ALDH6A1, KIF23, ITGAL, STX3, SCNN1G, DPYSL4, AVP, IL1R1, ALDH9A1, DHFR, AKR1C3, FKBP4, RPS6KB1, TRIP6, UGGT2, RAB11FIP1, HDAC3, SKAP2, RIOK3, COTL1, NDUFV2, TJP1, CCS, F10, FCGR2B
